superficial stratum of LAP
Mus musculus (genes given as human orthologs), Harmonizome dataset Allen Brain Atlas Adult Mouse Brain Tissue Gene Expression Profiles

Set type: tissue
Association: gene-tissue associations by differential expression of gene across tissues
Measurement: gene expression by in situ hybridization

High expression (819):
PARD3B HIPK4 POLD4 SLC35A4 PSMB5 SLC17A4 HSH2D ANKEF1 STX11 FNBP4 GSTK1 ELP6 CNPY3 ARHGEF28 ANKS4B BCCIP RTN1 MSTN MAPK7 LUZP2 MELK HNRNPUL2 KDELR1 RNF25 TRUB1
LIPN RAC1 CYP8B1 CEP95 TRIM45 YEATS2 PIK3AP1 DR1 ANKRD26 APEX1 PLXND1 ITIH1 SAMD4B PODNL1 PEA15 IL27 AASDH COL7A1 SAA1 ACTL6B NUP43 AFG3L2 DHDH TFDP1 FKRP
PIM2 ZC3H12A FNDC3A EBNA1BP2 DSC1 CEP152 GORASP1 ARSA DERL1 MRPL44 GLCE NPM2 NLRP4 CD40 SLC9A4 TMEM247 PRPF39 TSPAN13 UIMC1 FFAR2 ASGR1 ARHGEF9 PTBP3 ZNF280B UBIAD1
SF3A1 KRI1 CASP3 SLC26A8 ENDOU SP7 ACVR2A SLITRK5 RAPGEF4 FILIP1 EIF4G3 RASGEF1A RCVRN RNF130 DDHD2 TARM1 UTP14A SLC2A3 TRARG1 NECTIN1 C8orf34 HINT2 FBXO45 LOC100130301 RNF10
CUL1 GINS3 NPPC PIBF1 CBL CSTPP1 CFAP53 SIX1 PTGES3L PKN1 CPNE6 ODAPH HSPA1L PDZD11 MSC DRP2 BOP1 YPEL1 IRF2BP1 OTULINL IL13 USP30 SLC35D3 TECPR2 C12orf42
SELE ZDHHC1 PADI6 DNAJC10 HOXA7 RAB23 EFL1 MACC1 PLPBP TOGARAM2 SOX6 PTPN23 AK5 CYBA SLC30A3 MED10 POGLUT2 CCDC39 PRSS38 UCMA MTCL3 DCBLD2 PRELID2 TNNT3 INTS13
PTX3 CD40LG RPL3L ADGRL2 SLC4A10 PCK2 TXK TCF23 FSD2 SLC25A22 UEVLD HIC1 DNAAF6 SMPD4 TBCCD1 NT5DC2 PTH2R PTPRG MYH3 NELL2 KRAS DZIP1L ANKZF1 AKIRIN1 TNFAIP3
PFKFB4 PAK3 ANKRD46 L3MBTL3 TRIM56 JMJD4 ZNF706 CENPB ASIC2 FAM124A TFPT TPP1 TMEM121B TMUB2 BHLHE23 LIME1 STARD7 SLC27A5 SKIC8 E2F3 OGFOD1 OTOL1 PRDM10 TBX20 AP2A2
HSD17B13 CDK7 LY96 GATB ATP2B4 PRPH HOXC13 NUPR2 GPR85 ENSA AP3M2 TFDP2 SMOC1 XPOT TPPP2 UBL4A KLHL41 TLL2 SLC19A2 DDX54 RPS7 PLCZ1 BKGD SEH1L CNOT3
FCRL1 NEURL1 WRAP53 TTLL1 TCEAL6 PADI3 RCC1L DUSP4 IFT172 RRP12 ZNF366 GPS2 ZBTB10 QTRT1 LOC101928220 AP1S1 NUDT14 CELF3 COL4A1 DIO3 CAMSAP2 WARS2 DNASE2B NLGN2 MPP2
ATP6V0C SLC25A35 SLC2A10 MMADHC RAB43 OCRL NUB1 MAPK14 SEC23IP SLC7A14 ZNF469 KIF23 CLK2 PRR23A SYT17 SBSN RFX3 NOAZFP ARHGEF5 LRRIQ1 NTAN1 SKAP2 USP7 PPOX KCNF1
CAV2 POLR3GL EPHA6 SLC16A14 MDC1 ZNF697 CELF5 ATP6AP1 BCDIN3D WDR18 SLC35G6 LIMA1 PPM1J NEIL3 MTA1 CCDC59 ATP13A3 KLHL42 KCNC4 GLIS1 AUTS2 TCEAL9 C5orf52 PDCD4 UQCRC2
ECSCR PRKRIP1 MIP NTRK3 LRRIQ3 BBIP1 MYO9B PRKCQ LARS2 USP13 PDK1 XRCC6 ACTR1B OTOA MUCL3 RADX MSH3 SLC44A3 DMC1 ZNF226 GINS4 CETN3 RFX2 LAT2 TSPAN7
POLH PGM2L1 FCMR WDR13 TMEM68 POC1A FNDC10 AP5M1 LMBRD2 BIRC7 GNB1 PRR14 NIPBL PTPN6 CDK9 CCDC191 PPP1R15B LACTB MBLAC2 TUSC1 RRP7A CFAP20 BRD3 CCDC73 PSPH
C11orf58 CCDC148 CLDN19 HEXA TAS2R42 USP10 HORMAD2 MARCKSL1 KCTD14 EIF3G NPBWR1 FAM76A DCAF5 GTF2H4 KANSL1L GLOD4 ZFP92 GDF6 EIF2B2 PCDHB14 ERCC1 NEDD8 MSRB1 ZWINT GSTM2
LMO7 ERP27 ALKBH2 LYPD1 CDH13 CHCHD6 PRR12 CABLES1 MACO1 PECR SUGP2 ARL14EPL MPV17 MYBPH YLPM1 NKAIN2 JPT1 GPR62 C1orf174 WAC SMIM24 CCN3 NOL11 CCDC54 SLC34A2
KLHL14 PKM FUT2 AIPL1 TOX4 RALB CCT2 ASTL CORO1A ELK1 PCLAF EGR2 GOLM2 B4GALT3 IFT22 SHISA7 CABIN1 MCEMP1 NUCKS1 TRMT5 FAM241B RAB11FIP3 RNPEPL1 ITPRID1 GRHL1
SYT13 AOC3 ERO1A ZC3H18 ABCA8 ARSB GPRIN1 SEC16A C4orf17 SLC25A36 COMMD10 SLC52A2 PRKAR1B SMO GTF2F2 SH3KBP1 ZBTB35 JAZF1 SQOR PXDN MAP10 MDP1 RCC1 NCAM2 ERF
BTAF1 RTN4RL1 TMEM131 TIMP2 THRA THOC3 APBB1IP PRKCE QSOX2 SIRT7 RYK CCDC169 SEC22A SSH1 SUGCT IFT56 MED17 TSC22D2 TMPRSS11E BROX XRN2 ELK3 SPRED3 PYGO2 FEM1A
MICU2 LIMD2 CAMK2D PNLIPRP2 FGF9 PIH1D1 LRFN4 IRGC FBXL19 ZNF665 DMAC1 PKIG ATP6V0D2 IFT122 SYN2 EIF4EBP2 PPP1R12A XKR4 SPACA1 YIPF5 GNAT3 COX6B2 STN1 MYRIP PACSIN1
ROM1 CPPED1 NOP16 SSTR1 TCERG1 HMBS ERC2 MACIR CNBP CREB3L4 PPP1R1B PPP2CA BTBD9 ITGB8 FNDC7 CCDC43 ACKR1 PGBDF LRRC66 SHCBP1L ANTXR2 CEBPA WNT9A SREBF2 RHOJ
DPM2 HINFP UTP18 GARIN5A AGTR1 FCSK ANGEL2 ZNF446 PRKCZ CRACR2A NDN RGS3 FYCO1 GRPR STAMBP EYA1 CRISP2 STIM2 RTL4 FBF1 ACOT12 GPRC6A BNIP1 FYRD1 COX17
EIF3B SNX12 CD19 PUM3 PRPF6 LRRC2 PBX2 SERP2 RPRM CNOT1 TIMM8B CDCA2 GTF2F1 MATK USH1C LRRC42 SCGB3A2 KLHL22 ITGA2B MRPS33 SH2B1 NCBP1 PDE11A NMT2 ERN2
MYO1H RGL1 STOM TRANK1 ATG12 DDX18 DBN1 HMG20A LSM12 EPHB4 EMC4 TBX3 ARID4B MEP1A COPS8 ARF1 ERGIC1 FLOT2 ZNF717 C1QTNF9B HOXD4 FGF2 MTFP1 BRD7 CLDN9
ZFAND3 MSL2 TRMT1 MPHOSPH6 PI4KA CENATAC TAF7L TRIM44 ENTR1 SWI5 UGT1A3 TOPORS ZC3H4 GABRB1 LARGE1 TIA1 SPTY2D1 HPCAL4 MYO5B FKBP14 SLC25A23 SOX12 DPCD AK9 SLIT3
UGT2B10 PSMD3 CRTC2 AIRIM ADCK2 SSTR5 CSE1L LIG4 MYOG ALCAM EIF2AK3 TSPYL1 MRPL36 MED20 KCNG1 AADAT MSX2 ACP3 DAP TBL1XR1 SH3BP4 NANP ALDH6A1 GDA PPP1R7
METAP2 MED30 DHRS11 ELFN2 TRIM60 SUN5 CFAP119 STK40 FOXB1 CARM1 HNRNPD VASH1 KCNK10 HBS1L COL20A1 TTC14 GCC2 CMPK1 CCDC174 ZNF777 EFCAB6 CENPN ZMYM6 GID8 ZNF502
AHSG DMWD NCKAP1 RILPL2 NKAP STOML2 ZNF512B SHMT1 CTSG YJU2 GATA4 LRWD1 MBD5 KYNU RAB12 TMEM38A TBL1X IL1RAPL1 CRIM1 SSR3 GMDS PTPRO SPHKAP STRIP1 SUPT5H
SDCBP2 VIL1 LY6H CIAO3 TSR3 FOXN4 MARS2 ANKS3 TNRC6C TCF20 ATAD1 CPD TNXB NTSR1 EML6 MAN1A2 TMEM154 HARBI1 TTYH3 DUSP29 BCL2L11 REEP6 PTEN TAS1R2 SELENOT
ELAVL1 TAMM41 TBC1D12 INTS6L GNPNAT1 RITA1 EME1 ZNF282 VPS26A FAT1 UCHL5 RNF217 NUMBL TRMT2A WDR37 LOC100132146 PXN TEX13A CTBS NDEL1 CDK5RAP3 RSPO3 ARFGAP3 UBE2Q1 GIPC1
TINAG ZNF483 LTBP4 MMP12 PIWIL1 COL23A1 CAMK1D CACNA2D1 PDE6D TSGA13 STAC2 ZC3H11A PRSS22 ORC4 C1orf115 POMK RNF214 PEX3 EFNA1 B4GALT6 LGI1 DNAJC16 IFT38 SRP14 MORN2
A1CF HSD17B10 SLC25A43 RBM22 DCTPP1 WSB2 TDRP SRSF6 ABHD14B HERC6 PIGA DDI2 ZNF236 MRPL55 TPX2 DYRK2 RASEF NLE1 ACER1 HOXD1 SLC30A1 AJAP1 MAPK3 SEPTIN6 GAPVD1
ERLEC1 SLC44A4 MDFIC PCSK9 CYP3A5 LAMB1 MAK16 HTR3A GDF9 NFATC4 PRR15L SEZ6L PCDH17 PODN ARB2A RHBDF1 XKR5 PROC AIRE

Low expression (759):
ZPBP, UQCR10, HSPG2, OR8I2, TCIRG1, FAM184A, OR52B4, AWAT2, GBE1, LPO, TMBIM4, KLK6, COX7B, SIAH1, BOK, UBXN7, ZNF251, SEPTIN7, CCP110, DDR1, NDUFAB1, CHCHD3, HADHB, IDH2, HADHA,
NFIA, PTPRM, CP, TRIM6-TRIM34, ENPP2, TIRAP, CENPO, LPAR1, PEX13, COPA, LPAR6, DNAJC11, NTN4, ESAM, GPR37L1, FBXO33, SORBS3, ONECUT1, RBMS1, SCNM1, H1-6, SMIM14, RILP, IL1B, PAQR7,
NUDT4, ANXA5, SLC38A2, HCN3, BBC3, FBXO3, TNS1, SLC28A3, C14orf93, CFH, HIPK2, TNNT1, SNX14, A4GALT, PAQR6, ENPP4, DNAJC5B, CYP27A1, GNB3, SNRPD1, CIZ1, PPP1R14A, PRSS41, SMARCD2, NOXA1,
MYO10, METRN, TRIP6, PCGF2, DMAP1, ATP1B3, ACADL, FOXJ1, TUT4, CPEB2, DEPTOR, ATP6V1G1, FEZ1, AIG1, ABCC2, NIPAL4, ZFHX4, OR52L1, FOXR1, ANKRD34B, PKN3, TSC22D3, TRIM50, SIT1, PPIE,
OR13A1, CENPF, FREM2, ACBD3, CLDN11, PIR, TSACC, IAH1, PLPP7, PIGT, UCKL1, RSPO1, AZIN2, SHC1, TMX3, OR51E1, SCRN2, CEP120, GAB1, GADD45B, ISY1-RAB43, ARHGAP35, SYT3, CACNA2D2, LGR6,
PLA2G12A, EOGT, CLEC10A, FBXO24, H2BC4, DLAT, ZFP30, RBM27, CD55, DENND5B, DCTN1, SLC27A4, ABCC4, PIKFYVE, HIVEP1, KCNJ10, TMEM95, P3H4, MYO1A, GHITM, IL5, TMEM41B, MOBP, PPIL6, SCARB2,
HOXA5, SERINC3, CLDN7, SHD, CLDN22, ATOX1, OPALIN, VMP1, SFXN5, KARS1, NEURL2, HAPLN4, MTSS1, CCR4, MAP2K7, BCL6B, IMMP2L, LY6G6D, RAB4A, PTAR1, SCN1A, FADS6, LDB1, GSN, ZMYM5,
LHFPL6, DOCK11, CLIC4, CMC1, KANK1, IDH1, RAB37, RAB21, GP2, SETBP1, DPEP2, THY1, SBK3, MYF5, PSAT1, SLC20A1, NUDCD1, SLC39A13, DDRGK1, FSD1, VAPB, MCMDC2, DOCK8, INAVA, C1GALT1C1,
RBM48, PIP4P2, TMEM126B, SCAF11, CYCS, NEDD9, MRPS9, RNF13, E2F6, ING1, COXFA4L2, NR1H2, TULP3, PCDHB2, METAP1D, CLEC14A, COTL1, ALDH2, SEMA4C, GRM6, GPANK1, HADH, CTNNA1, NDE1, MCM8,
SMPDL3A, CYP2R1, CS, GSTZ1, TMPRSS3, FAN1, ITGB1, ALDH5A1, PHACTR4, DENND4B, FAM169A, WNT6, SEPTIN4, NXPE2, ASPA, FGF18, CRBN, FNTA, PHGDH, STARD5, TFRC, ABCD3, CHCHD10, ACSL3, ARHGEF10,
BEND5, TREX2, CARMIL1, OR6F1, EDIL3, DTL, TMT1A, NR1D2, DENND6A, P2RX6, PREX2, DSCC1, CHGB, UGT8, PPA1, ANTKMT, PIK3CA, APLN, PDE6B, LMO4, SCAMP1, MRPS15, PGAP6, PCYT1A, RAMAC,
CSRP1, CERS2, CLDND2, PIAS2, RPL28, CPEB3, SLC12A2, PFKM, SNX19, CRYBA2, HAPLN2, DCUN1D5, LMTK1, CAPN2, SLC6A13, PLBD2, TSTD2, ZFHX3, TOMM20, LYNX1, UAP1, UROD, SAMD3, EVI2A, SEC31B,
TTYH2, NSUN3, KIF13A, TPRA1, OXLD1, TAGLN3, DBR1, MCAM, LSM14A, IL40, PLP2, PROM1, PTPRT, TOMM40L, ABCA13, MB21D2, ZSCAN5B, SLU7, FRYL, CLUH, ACO2, TSPAN2, PCBD1, LRRC45, FBXL5,
EPHB1, RABAC1, CTSV, DNASE1, RHOBTB3, SEC24C, EZR, MRPS21, PLAAT1, CYB5D1, VWF, GRAMD2B, TP53BP2, ABCA4, ITM2A, NDUFA3, STK33, OSGEPL1, KLHL9, SHROOM4, WWP1, WNK1, GAREM2, METTL16, IMPA1,
GUCY2C, ATG2B, SUCLG1, ESRRG, GNG5, FNDC5, BICRA, DLEC1, GLRA1, CHPF, SGK1, EIF3H, SLC15A4, INPP5A, SELENOP, SESTD1, ACADM, SOD3, ARHGEF10L, UBE2J1, SERPINB1, QDPR, IMPDH1, BEND3, HES3,
MIF4GD, ZNF567, CABYR, DNMT3B, RASSF4, TBCE, COL11A2, PLCB4, PHLDB2, C9orf50, AQP1, NCOA4, CD82, KIF5A, MOG, SNRPD2, ARRDC5, RAB31, USHBP1, CD248, PRMT6, ACBD4, GSR, CLTRN, RANBP6,
FST, PLEKHN1, SLC25A10, MYBL1, CRYAB, OSBPL5, CNTN6, TDRD7, OR2AG1, CKAP2L, ALPI, GPR139, PTDSS2, SEMA7A, DTD1, BCAT1, ADAMTS7, CHAT, CLDN5, TMEM192, PHB2, NEDD1, RPS25, KITLG, LCP2,
S100A1, GPM6A, CD9, GXYLT1, CNTN2, SREBF1, F11, CLEC5A, DCDC2, P2RX5, ZAN, EZH2, PLEKHH1, COXFA4, MAG, CCDC61, KLC1, GOLIM4, INTS1, GOLPH3, EDN1, PSEN1, CSF1, HOXA10, TAS2R1,
SLC44A1, GLI2, SCGN, FAM170A, EFTUD2, RAB11A, STK36, OSBPL7, MUM1, KCNIP4, DIPK2A, SCN4B, TSPAN3, EMC8, TMEM250, ZIC5, NBAS, TTLL5, SLC9D1, STAB1, PHETA2, MAGEA11, GATM, KCNS3, PAX7,
AGAP3, PCDHB3, FANCC, KCNJ8, CACNG2, CDC42EP4, PRDX1, MSANTD3, HDAC8, MIER1, NUS1, LRRC10B, PNN, FLVCR2, HEPACAM, CAMSAP3, SLC25A13, RGS5, ANKRD24, RBM15B, OPN3, MYL9, PCOLCE, RIPK2, COASY,
PODXL2, MOCS2, PEX7, CD151, BTF3L4, ZNF444, SIX6, TBC1D15, CLIC1, MNS1, HOXB4, CFAP107, SYT15, TXN, OR1B1, AMTN, DCAF8, VIM, HYKK, UBE2U, NR5A1, TTC39A, PKNOX1, IRGQ, LSP1,
AHNAK, BPIFC, JUP, SLC30A5, SLC4A9, LOC101928991, TMEM62, CMPK2, PREP, HEMGN, OR10J5, GULP1, RAD23A, MICALL2, SPAST, COL2A1, CEP43, TMEM89, KRTDAP, TMTC4, GZMH, PSME2, ZC3H6, ORMDL1, KBTBD3,
VCL, LYRM9, OR7C2, STAG2, HCN4, IL15RA, RGS11, SYMPK, TOP2A, GET3, TPST2, SLC7A5, PPP1R10, CCT8, HSPA13, PALS2, FRMD4B, KCNA6, HDX, ARHGAP12, CYB5B, PARVA, WDR46, HJURP, SLC16A1,
RTRAF, NRBP1, BRD10, DCDC1, HABP4, ANKAR, ATP2A2, DCK, GDF2, PPARD, DAAM1, RPL7, CFAP100, MAP2K6, MLPH, CNPPD1, SART1, SF3B2, NT5C3A, CPXM1, FLT1, SIRT2, PABPC4L, PTCHD4, FCHSD1,
MMP2, DUSP3, TYMP, RAB44, ADAMTSL3, TAS2R10, ABCB10, DDIT3, COL15A1, PPP2R3A, NRIP2, UBE2Z, CDH5, VSIG10L, MBP, MMGT1, PFDN2, ACTR1A, CHD4, RACK1, LMF1, ACTBL2, NSG2, SLC25A33, FRS3,
STK24, SMIM23, METTL26, EYA4, SLC5A8, PRIM1, C1QL4, RIMOC1, CORO6, CCDC97, HFM1, CAPNS1, NDRG1, MOV10L1, GNAL, INTS12, ARL3, BRMS1L, ACSS2, CCL11, DYNLT5, CA2, S100B, PROM2, SACM1L,
HAPSTR1, ZNF764, AP2A1, ACYP2, B3GALT5, GAREM1, NUP160, ITIH2, BTNL9, KLHDC3, ZMAT4, OIP5, COPS5, GFI1B, CKAP5, FGFR2, PIEZO1, TSHB, RAB5A, SCRIB, DUSP2, OR52I2, FLT3, TMEM200A, GLTP,
GEMIN7, LRRIQ4, RAB32, SV2A, POLD1, VIPR2, DDX52, HPSE, DENND2B, ABCF2, OVCH2, PTGER1, ADRA1D, TDRD1, MINAR1, MRPS11, RDX, GPR65, SNUPN, SOX9, RECQL5, MID2, PRSS27, HDHD2, TANGO6,
RRAGC, USP35, CDT1, RPS17, DGKA, TRPM2, VPS29, DHDDS, ALOX15, ITPK1, PAQR8, TMEM181, CWF19L2, NTF4, WFDC8, ENDOG, MRC1, ERGIC2, LYPLA1, REX1BD, RCAN2, PAM16, PLEKHG3, TALDO1, KCTD8,
HORMAD1, S100A8, MIEF2, CEBPG, HIP1R, YJU2B, RP1, TRADD, MYD88, EDNRA, BAZ2B, IL6ST, ARHGEF40, CRYGS, SLC18A2, DDX47, DMP1, NIPSNAP1, GGPS1, ZKSCAN2, MARCHF7, FAH, SLC9A7, BEAN1, ANLN,
LRRC3C, OCIAD1, CDH18, CLPB, PRPSAP2, OR6N1, ARL2BP, RB1CC1, BANF1
